SIK2 (salt inducible kinase 2)
Homo sapiens, PTMsigDB

Category: kinase substrate sites from in vitro kinase-to-phosphosite screens

Substrates and sites (165):
- ACLY: S656
- ACTN1: S744
- AHNAK: S93; S220
- ALDOA: T49
- ALPP: T117
- AMPD2: S109
- ANXA2: T163
- APC: S2468
- APEH (acylaminoacyl-peptide hydrolase): S187
- ARHGEF2: S683
- ARIH1: S517
- ARPC1B: S328
- ATP5F1A: S176; S76
- ATXN3: S260
- BID: S124
- BLVRA: S237
- C1QBP: S213
- CALU: S69
- CAPN1: S474
- CAT: S515; S517
- CCDC88A: S1702
- CCT2: S470
- CCT3: S420
- CCT8: S361
- CD2BP2: S194
- CDC42BPB: S474
- CLASP1: S545
- CLASP2: S313
- CLINT1: S163
- CLIP1: S195; S197
- CNN2: S217
- CTNNA1: S668
- CTNND1: S230
- DBNL: S269
- DDX17: S596
- DDX3X: S74
- DIP2B: S203
- DIS3: S633
- DOCK6: S190
- DOCK7: S1398
- DSP: S2526
- DUS3L: T273
- DYNC1H1: S4162
- EIF5: S10
- EMD: S29
- EPRS1: S747; S330
- ESF1: S77
- FAM114A2: S209
- FAM120A (family with sequence similarity 120 member A): S944; S417
- FASN: S265
- FEN1: S191
- FLNA: S2144; S2150
- G3BP1: S67
- GALNT2: S536
- GAPVD1: S902
- GIGYF2: T382
- GMPS: T331
- GPI (glucose-6-phosphate isomerase): T109
- GPS1: S470; S479
- HERC1: S1514
- HNRNPA2B1 (heterogeneous nuclear ribonucleoprotein A2/B1): S199; S236; S324
- HNRNPC: S107
- HNRNPF (heterogeneous nuclear ribonucleoprotein F): S187
- HNRNPH1: S23
- HNRNPM: S358
- HSP90AB1: S164
- HSP90B1: S447
- HSPA8: S85
- HSPB1: S176
- IMPDH2: S426
- INF2: S1194
- KPNA2: T73
- KRT18: S312; T404
- KSR1: S269
- LAP3: S163; S149
- LGALS3BP: S444
- LMNA: S295
- LMO7: S372
- LSM14B: S165
- M0QZM1: S165
- MACF1 (microtubule actin crosslinking factor 1): S2362
- MAGOH: S106
- MAP3K2: S239
- MEMO1: S91
- MGRN1: S493
- MSN: T465
- MTA2 (metastasis associated 1 family member 2): S54
- MTHFD1: S318
- NAMPT: S472
- NCAPD2: S1333
- NDRG3: S249
- NKRF: S618
- NT5C3A: S227
- NUFIP2 (nuclear FMR1 interacting protein 2): S655
- OSBP: S190; S193; S385; S386
- PCID2: S24
- PDCD4: S46
- PDXDC1: S630
- PEA15: S116
- PEBP1: S54
- PFAS: T216
- PI4KA: S257
- PIH1D1 (PIH1 domain containing 1): S173
- PIKFYVE: S307
- PKM: S100
- PLCL2: T458
- PLIN3: S205; S167
- PLPBP: S244
- PLS3: S339
- PPFIA1: S668; T572
- PPP1R11: T75
- PPP1R12A: S445
- PPP1R13L: S102
- PPP2R5A: S472
- PPP3CA: S425
- PRDX3: S181
- PRDX6: S186
- PRKAR2A: S373
- PRRC2A: S458
- PSMD11: S298
- PSMD4: S358
- PTGES3: S113; S85
- Q58FF6: S34
- RAB11FIP1: S500
- RABEP1: S407
- RACGAP1 (Rac GTPase activating protein 1): S257
- RBM14 (RNA binding motif protein 14): S620; S520
- RBMX: S317
- RCN1: S80
- RELCH: S180
- RPAP3: S481
- RPS14: T140
- RPS2: S190
- RPS27A: S57
- RPS3: T221
- RPS7: S4
- RPSA: S2
- SART1 (spliceosome associated factor 1, recruiter of U4/U6.U5 tri-snRNP): S378
- SEC13: S184
- SERPINB6: S306
- SET: S141
- SIK2: S379; S587; S590; S545; S534; S576; S342; S358; S674; S486; T589; T484
- SLK: S341
- SMARCA4: S1349
- SNU13: S122
- SNX2: S119
- SPTAN1: S1530
- SRSF2: T25
- STK24: S388
- SUGP2: S93
- SUPT5H: S800
- TCF20: S1187
- TKT: S105
- TOMM34: S160
- TPI1: S106
- TRAP1: S308
- UBAP2L: S349
- UBR7: S265
- UFL1: S713
- USO1: S32
- USP8: S718
- UTP14A: S691
- VIM: S438
- YWHAE (tyrosine 3-monooxygenase/tryptophan 5-monooxygenase activation protein epsilon): S233
- ZC3HAV1: S492
